# ATP6V1D

Organism: Homo sapiens
Source: miEAA, NPInter mature

microRNAs (31):
hsa-miR-200b-5p hsa-miR-302a-3p hsa-miR-518c-3p hsa-miR-520d-3p hsa-miR-320c hsa-miR-518f-3p hsa-miR-106b-3p hsa-miR-30e-3p hsa-miR-429 hsa-miR-155-3p hsa-miR-516a-3p hsa-miR-320b hsa-miR-4329 hsa-miR-3167 hsa-miR-20a-3p hsa-miR-647 hsa-miR-876-5p hsa-miR-1184 hsa-miR-202-3p hsa-miR-320a-3p hsa-miR-518b hsa-miR-302d-3p hsa-miR-17-3p hsa-miR-4324 hsa-miR-20b-3p
hsa-miR-320d hsa-miR-106a-3p hsa-miR-450b-3p hsa-miR-496 hsa-miR-516b-3p hsa-miR-200c-3p
